# autosomal dominant intellectual developmental disorder 54

Organism: Saccharomyces cerevisiae S288C
Source: Alliance of Genome Resources disease annotations
Evidence codes: IEA electronic annotation

An autosomal dominant intellectual developmental disorder that has material basis in heterozygous mutation in the CAMK2B gene on chromosome 7p13.

Associated genes (1):
- RCK2 (serine/threonine protein kinase RCK2): implicated via orthology, IEA based on CAMK2B (Hsa)

Identifier: DOID:0080230
Synonyms: autosomal dominant mental retardation 54; CAMK2B-RELATED CONDITION; INTELLECTUAL DISABILITY, AUTOSOMAL DOMINANT 54; MRD54
Parent terms: is a autosomal dominant intellectual developmental disorder
